SP1 (part 3 of 4)
Homo sapiens, Harmonizome dataset ENCODE Transcription Factor Targets

Sp1 transcription factor. The protein encoded by this gene is a zinc finger transcription factor that binds to GC-rich motifs of many promoters. The encoded protein is involved in many cellular processes, including cell differentiation, cell growth, apoptosis, immune responses, response to DNA damage, and chromatin remodeling. Post-translational modifications such as phosphorylation, acetylation, glycosylation, and proteolytic processing significantly affect the activity of this protein, which can be an activator or a repressor. Three transcript variants encoding different isoforms have been found for this gene. [provided by RefSeq, Nov 2014] (NCBI Entrez Gene Database, 6667)

Link: http://www.ncbi.nlm.nih.gov/gene/6667
Set type: transcription factor
Association: target gene-transcription factor associations by binding of transcription factor near transcription start site of gene
Measurement: transcription factor DNA-binding by ChIP-seq

Genes, continued:
CDK17, ANKRD24, C1orf220, LOC100132111, SFSWAP, C1QBP, SAA2, RWDD2B, CMC1, PRR14L, MAPK13, AP3M1, DIAPH1, MIR148A, SLC35F3, CLN3, CTSV, NAA15, PIK3R3, LSR, BRD10, PSG7, FEN1, GPR19, KLHL26,
FAM234A, RPRD2, RBFOX2, RAB1B, PEA15, KLF6, PUM3, SEPTIN7P9, CEP85L, GALK1, PIGX, MED13, RAD1, SEMA3C, INSL4, GALK2, DDA1, LOC100422737, HSPE1-MOB4, EFR3B, NHLRC2, HAUS8, IRF1, IGHMBP2, ANKRD42,
SMA4, GTSE1, ARHGAP15, RPL17-C18orf32, LHX4, LRIG3, HERC2P7, ACYP2, PLS1, IFT52, DPH7, DDX6, PIMREG, BEST1, FZD8, MTHFR, SMCR8, RNF6, MDH1B, PCDH17, EMSY, APOBR, NOCT, CCDC144A, CFAP141,
YJU2, DRAM1, RPAP1, ISOC1, MIR4713, LOC283922, LIG3, MIR330, RELT, AGK, DHX35, DEPDC1B, GPR142, ARSG, OASL, CENPB, GOLGA4, COPRS, RANGRF, NUDT6, EIF2A, MIR132, LSM12, ANKHD1-EIF4EBP3, GFM2,
LOC285484, RPUSD3, PPARG, MRPL42, MRPL27, CBX7, HCLS1, SLC25A19, GPR137C, NCLN, ASCC2, PFKFB3, ARRDC1-AS1, MIR4503, LOC648987, EIF4E2, NUP133, SEM1, SH3PXD2A, SLC7A3, NUDCD3, PLCL1, JADE1, PLPP6, CKAP2L,
FBXL2, POLI, RASGRP1, NR3C2, LIN7C, EHBP1L1, CFAP300, ERGIC2, IRGQ, RPGR, GUSBP11, KCTD16, RAD23B, EPDR1, MARF1, HNRNPA1P10, POLR3GL, PHF14, PRRG2, KLHDC3, NCAPD3, SIGLEC10, RFX3, CD160, GRN,
RBM19, H2AC6, GPR150, COMMD1, BFAR, NUCB1, NCKAP1L, KCNH8, PSMF1, NBEAL1, CAPN10, MIMT1, PTRH2, CCDC134, GCSAM, ABHD11, HAUS7, SART1, CFDP1, DDIAS, PDXK, JUND, PER1, ITGA1, MIR3621,
C2orf69, ARL2BP, CD109, PRDM15, EIF5A2, EEF1B2, NOC4L, HGS, CFAP45, ATF6B, CNPY2, F11, SRARP, CLDN16, ATP13A2, ANKRD40, LOC728175, EHBP1, SHISA4, LENG9, RHOG, MIR3960, SF3B1, PRKAB1, POLR2M,
CDKN1A, GINS4, IGSF23, GNL3L, RUVBL1, MBOAT1, DHRS4, FURIN, CNDP2, CTIF, SEC31A, CELF3, ACYP1, MOCS2, POLRMT, DNASE1L3, AARS1, B3GLCT, RECK, MNT, ITPR2, ABHD5, ATR, POLG, IL23A,
LARP1B, FCRLA, SIRT2, FANK1, QSER1, ACTB, CCPG1, GPBP1, MYOCD, CNTNAP3B, ARAP3, COQ10B, RIBC1, CTPS1, PET117, MAP1LC3B2, NT5E, MCCC2, SHARPIN, CUL1, ADAMTS10, CEP44, EXOC4, MRPS2, MRPL33,
EED, RAB33A, RPL38, RAD50, INTS10, PDCD2L, LIN54, ABI1, RTN3, DRC3, MBIP, JAGN1, IDS, MAN1C1, ACTR5, CCL15, FAM111A, FAM111B, MRPL50, DGKA, POLR2C, RHEX, SLCO4A1, MRPL46, HAAO,
PRKCI, NCF4, IL4I1, RNF26, LGALSL, ABHD6, SERGEF, DEPDC7, PEX12, CA3, MRPS35, ANKRD20A4P, LPAL2, ITIH3, CA5BP1, CEACAM1, LLGL1, TESMIN, MIR4469, ARHGAP10, RPS3, PLA2G4C, MORC2, MRPL4, AP3B2,
CTNNBL1, SHBG, OLFM4, STEEP1, PDHB, MIR4669, CFAP57, SARNP, SEPSECS, PIGN, SEPT5-GP1BB, BIRC7, PAQR8, SLC38A6, METTL8, DEPDC1, SLC34A3, LOC554223, HSD52, LTBR, KIAA0319L, REXO4, BTN2A3P, PIGT, NCK1,
E2F8, GCLC, LAMP1, RBM38, CNTN4, SLC29A4, BPNT1, HBZ, FBN2, PRP4K, PAN3, P3H1, RPS20, MPP2, C1QC, NPHP1, RASL11A, NSL1, ATP6V0D1, RPL8, OSBPL2, CYRIA, LOC728613, RAB40C, B3GAT3,
SLC12A4, EIF2B2, MAT1A, REC8, PMPCB, MEX3C, CLK1, ASB13, RUMY2, GADD45B, MTMR9LP, AHI1, FAM20B, DNAJC25, IPCEF1, EFNA4, PBRM1, CLN8, OCIAD1, ADGRG6, FYN, METTL26, AURKAIP1, IGBP1, FAM225A,
HNRNPH3, RAB27A, SELENOK, EIF4E, REV1, FOXM1, PTPRN2, FTSJ1, FUT5, NCF1C, DNAJB5, XTBD1, CALCRL, PUS10, FOXF2, PABPC4, IFNGR1, PSMC1, NNMT, OR2T2, SIRT7, RANBP1, RIC1, ABL1, PRIM1,
CCDC13, COX8A, FAM86DP, ARMC2, ABCA5, CABCOCO1, CHRNA6, LOC155060, RRP8, ANKRD34A, CAMKK2, SLC38A9, SEC16B, CCDC32, ANKRD13A, C1QTNF3-AMACR, ASB9P1, REPIN1, RRS1, ENTREP3, NKIRAS2, GCLM, CCDC102B, NPC1, MON1B,
LAMB1, NEU4, H2AC13, LOC143666, GAS2L1, LAMC1, AFAP1, ANKRD39, LRRFIP2, AVL9, SIX1, GLIPR1L1, HOXC9, PPP6C, KGD4, CENPO, PDCD5, CPNE8, RNF149, GNAS-AS1, HIC2, PIGM, SLFN13, MCM6, NFS1,
CYP4V2, CUL3, P3H3, HSPD1, FUBP1, ADHFE1, PPP1R13L, PLLP, PARP8, NR1H2, CASC2, C7orf57, GOSR1, KIF3B, PHOSPHO2-KLHL23, PIEZO1, C22orf23, SLC61A1, NDUFAF3, CEBPE, PLXNA3, SEC61A2, FGF14-IT1, LIAS, SKP2,
GRK4, ADGRV1, EMX2OS, SETD5, RRN3P2, ARHGDIA, METTL2A, MBNL2, CHTF8, RPS17, DUSP2, LEF1, ATG16L1, KLF16, PLGRKT, RAD51L3-RFFL, CYP46A1, GSK3A, MIR93, AK2, MAN1A2, CC2D1B, RUSC1-AS1, ATG4D, LUZP6,
ATP7B, LIG4, KIF11, ANAPC7, HEATR1, KAT8, ING4, MARCHF2, RIN1, GRSF1, ZNF22-AS1, LLPH, HINT3, RPP25L, CCDC85A, LOC100379224, HDDC2, CHD6, CPEB1, MAP2K1, HCG25, PRICKLE3, HUS1, KMT2E, C11orf86,
ITGB1BP2, MEIS2, RARS2, ESRP1, CBX6, EMC9, CA12, LOC388553, FKTN, C1QL4, IRF9, B3GNT3, PSG8, GRB7, EHD3, CDS1, MTCP1, AKR1C2, RCBTB2, CKLF-CMTM1, PRKAR1A, MIR367, HAPLN3, LAT2, ANXA2,
CHCHD4, F11R, RAD51B, APIP, ACOT1, CTBP1, MIR4282, PMS2P3, CFAP299, ANTXR1, CNTD1, MSH4, POLD1, AZGP1P1, NSDHL, KLHL31, MIR339, LOC100499489, CAMSAP3, LINC00467, KIDINS220, DRC10, GSTA4, SLC7A8, SCAF1,
HEATR5B, FANCI, PLK3, DUSP22, PRMT9, MIR766, REEP3, MARCHF4, ALPL, C1orf210, SBF1, EPHB2, E2F6, RTKN2, IFT80, PCYOX1L, MRI1, BEX3, APOL6, CRYBB2P1, FGB, FLYWCH1, NFKBIZ, LOC100129046, JPH4,
PARPBP, LOC148709, ARF1, MAST1, BIN2, PPIP5K1, KANSL2, NOM1, NCR3LG1, POU3F3, IFITM2, RBM8A, COX10, ADPGK, PADI2, LMTK1, FOXL1, SH3YL1, HASPIN, SCT, DNAJC22, MBOAT7, CLCN4, RNF5P1, KPNA7,
MMD, PACS2, LIN9, ANKRD17, HSD17B7P2, NUP42, NBN, BUD13, COX11, CMTM4, MIR4672, DNM2, CAMKMT, HES4, MIR4756, ESR1, APLP2, LAP3, SAMD4B, GUK1, CSKMT, MGAT5B, CAPS2, COIL, ADGRL2,
LAMA3, RPS15A, LOC100506730, GALNT7, AP2B1, MAP3K1, CCSER2, CCDC43, PIN4, SLC10A7, HERC2P2, H4C2, SEPTIN9, LOC613037, DUS4L, RHEBL1, SELENOW, MZF1, HOXD3, DUSP5, CCDC87, KHK, PUS3, AKIRIN1, SLFN12L,
JCAD, PAXIP1, KCNJ10, SLCO2A1, GPR3, COL5A2, FBXL14, LOC440434, RNF214, ENOSF1, ACTN3, BRF1, CNPY4, RDH10, RRP1, MRPS27, DBP, RRAS, HIP1, RNF34, MIR4740, SLC33A2, PKP4, MVB12A, MBNL1,
SENP7, TSPOAP1, KRT8, ZNG1B, HSPG2, NXPE3, MDM2, EMD, LIN52, CD79B, SLFN12, PNKD, OPCML, KBTBD2, BMAL1, ANKRD30BL, PSMD3, RASSF9, PCSK1N, HACE1, LOC100507250, BMS1P4, SLC35E2A, ANP32E, SDF4,
LOC100270804, CHD2, ANKIB1, MUC5B, MED25, DTWD1, IL4R, PREPL, FAM20C, AK5, KRTCAP3, NDUFC2, KATNAL1, SERPINF1, AFG1L, POP5, CASTOR3P, HAUS4, GRAPL, PROSER1, DBF4B, NIPAL3, LOC115110, SLC29A3, CADM3,
COXFA4, RAD23A, PIK3CA, LRAT, LOC81691, KIF18B, BLNK, KRTAP4-8, CRCP, MIR661, C19orf25, BTN2A1, PRR20C, CDK6, FCHSD1, NCF1B, TSLIG3C, OST4, CGAS, CFAP298, NDUFS6, ACTR3C, CD302, GTF2H2C_2, PYCR1,
MCU, FAT2, FOXD3, AGT, MED29, MRPL2, EGR3, ATF1, RSAD1, RNF215, COPZ1, DLX4, ALDH2, OR5T1, NAPA, SAMHD1, SLC7A7, AGO3, MAU2, CDCA2, ACOT9, FBF1, ABRACL, PPP2R1A, SAA2-SAA4,
DEMA1, EVL, KCNN1, IKZF3, FUCA1, GALNT14, LYST, CCDC186, IRF5, PTPN11, RHPN1, GBE1, AFM, MIR181B2, SETD4, SLC17A9, LOC729506, POLR2J3, HSPA8, FIS1, CEP85, FITM2, SLC37A2, LEAP2, PBK,
NEIL1, LPXN, LOC642361, MIR1914, GALNT11, DGCR8, CCT4, BTG1, RPL22, NDRG2, LOC100130950, ATP6V1G2, RAD9B, PRELID2, ARAP1, RAB22A, KDM8, DORIP1, PCDHAC1, ITIH2, CYP27B1, FBXO34, MIR641, C20orf141, ARL5B,
SARS2, L3HYPDH, ASB2, ARHGAP5, ACTR6, GNL3, MED7, BLVRB, LYRM9, PGBD1, RMI2, PIGG, PLD3, CAHM, SF3A2, RPS9, GEM, IRAK1BP1, HPSE2, CIDEC, SBDSP1, DNAJC9, AP1S3, HOXC10, PHTF1,
APOA2, C15orf40, MSH3, RELB, DTWD2, CLIC3, SCOC, MIR3936, NEDD9, ID1, CBX3P2, SLC27A1, SLC35B3, LY75-CD302, PRAME, GBX2, ARF6, MLPH, FERRY3, HNF4A, FOXN2, RPL6, CD82, PON2, PROX1,
NTMT1, ADGRD1, RBM3, H2BC13, EEFSEC, LOC100287792, KANK1, HSPA4, APOH, EGLN2, MIR30A, HIVEP2, NRON, GPS1, CD14, SEZ6, ADARB1, HAUS3, PCNT, GEMIN7, NPIPB3, ARL13B, PRND, DAZAP1, SLC9A1,
CLDN6, BBIP1, SLCO5A1, PTPRE, LIPG, CARS2, BRD3, IRX4, CREBZF, DEAF1, SDHC, GOLGA8B, CD47, LOC100131496, IRX3, ADNP, DGLUCY, DNAJC5B, MYNN, SLC19A2, CCDC24, CDK10, HDAC10, LOC100129917, MS4A1,
SLC35D2, C12orf57, CCDC97, COQ10A, SIRPB2, HDAC6, PPIAL4F, FOXN1, ZFTRAF1, CAST, BUB1, MIR4733, OR10K2, FBXW9, DDX39A, CEP170B, GPN2, GSTM2, AQP7, PHKA1, SAP30BP, RAD9A, HSPB1, MAN2B2, PYGB,
ITFG2, CBFA2T3, MIR4678, CHRD, P2RY2, B4GALT5, PSMD5, PIAS4, DNM1, GPATCH8, PRMT2IP, LOC440600, PALS1, RNF43, SAAL1, MET, PHYH, MAGEA3, RFFL, FAM43A, DNAJB14, AP5S1, DNAJB2, GPR180, AANAT,
FAM86B1, PLA2G15, HSD3BP4, PCF11, HPX, DYRK3, KRT23, ODAD1, ZFTA, CLHC1, GNPAT, DNM3, EIF3H, SLC25A3, FERD3L, RRAD, DLX1, LOC100505666, KLHL17, HCK, RANBP2, INPP5F, NACA, EGLN1, FUT8,
NAB1, LARS1, P4HA3, OGG1, LAMA5, RIOX1, AGPAT5, NECTIN3-AS1, CDK16, MIR3661, PHF12, SLC39A14, ORAI2, ING5, HAUS2, ADAMTS3, OAS3, ATP13A1, C3orf52, SH2D4A, GALT, GORAB, FAM114A1, LOC646626, DSTYK,
HRAS, ELP2, SH3PXD2B, DERL1, PGRMC1, PAN2, FAM227B, CHSY1, PBXIP1, RAET1E, FRAS1, RAB5IF, PDCD2, CLCC1, RPS28, OAZ3, DNM1P46, C9orf78, ANKRD18A, GLRA3, SEMA4C, BTN3A2, RNF121, PHOX2A, MIPOL1,
ACOX3, FAM161B, RABGAP1, MIR4648, CFAP65, MAP7, FIMP1, LRBA, ABHD10, ALKBH2, LOC100289561, ARHGEF5, ADAMTS1, LINC00652, SEC22B, MALSU1, H3C12, FLJ33534, SERPINH1, MRNIP, NIBAN3, AAMDC, MARCHF6, ANAPC15, BRPF3,
CRBN, SLC22A31, KLHL8, RPLP1, CEP350, AGMO, KAT2B, LOC643339, LOC100272217, CITED2, PIP5K1C, FOXO1, RETSAT, ADGRL1, RPA1, BUB3, PRDM5, KHDC1L, PYGL, PEAK1, CREG1, MTMR10, PDXP, CEP20, HLA-L,
DYRK2, MIR205, FDFT1, HPS6, RABL3, CTBS, PMS2P5, PAFAH1B1, LOC100128398, GOLGA8G, SLC25A40, DRG1, CDCA4, CEP89, SCARNA2, CDC73, CDK12, MIR4726, MEOX1, ENKD1, HJV, MIR935, GTF2H5, SLC25A53, CAB39,
GNA13, LIN7B, BCL2L2, MIR1260B, MAP2, C10orf95, PSG5, KCND2, SLC25A51, GMPPB, ARRDC5, C2orf68, MYBL1, CCDC74A, RWDD3, RAI14, CNIH3, DCXR, FDX1, PPP1R2, CHCHD6, HMG20B, DCAF15, CIC, CACNA1D,
GPR18, PRDM10-DT, MIR19B1, PGLS, PKDCC, APMAP, PRKCZ, AGL, IL1RN, SLC6A5, OGFOD2, COPS2, MAT2A, EXOSC4, PDRG1, BARD1, ID4, ARIH2OS, HELQ, HSF2BP, MARCHF7, ABHD14A, MXD1, FXYD7, H2BC6,
F7, GRK2, ENDOD1, APLP1, ICAM3, EPS8L2, SIN3B, RPL10A, MIR4505, FBXO45, GARIN5A, NME2, BBS9, HSPA7, GRK3, BRCC3, DDX60, ELMO2, S1PR4, ATF5, RTN4RL1, ARX, SF3B5, ASMTL-AS1, AOC4P,
PCNX1, MIR1827, RAB3B, CATSPER3, AK7, ECHS1, S100P, PERP, ELL3, ACP3, PLA2R1, METTL5, MFSD6, ARFIP2, AGPAT4, RASSF6, NAA50, LOC100132891, CCNQ, LOC151174, NDUFA8, IRF2BP2, DNAJC25-GNG10, GALNT4, GOLT1B,
ABCA17P, MUM1, MRPL12, SENP3, SDHAF3, CARINH, ABCC4, METRN, ATP5MF, RGL2, IFI16, H4C9, DDI2, LNP1, PNPLA2, IQUB, ACOX1, RASGEF1B, RAMP1, GYPB, GOLIM4, SCN5A, BTBD10, PRPF38B, ALDH9A1,
EHD1, GOLGA6D, MEIS1, PGM3, TMEM131L, MIR484, NOTCH2NLA, BRAT1, COX4I1, GOT2, SMC2, COPS4, RNF157, CNKSR3, ADD1, DDIT4, IFIT3, METAP2, CD48, METTL15, MIR3689A, MIR3912, ARHGEF28, PTPN7, SLC41A1,
CEP63, MPV17, PEX16, CPLX1, DIAPH2, MIR3064, RAE1, LOC401010, H4C4, DIDO1, ACTR3B, PANK4, ELOVL3, SACM1L, DUSP18, SDHD, POP7, IL24, MPZL1, PDK4, MIRLET7A2, CSNK1D, ELK4, B3GALNT2, NACC1,
RMND1, MIR4257, FEM1B, ATF2, ACVR1, CYP2D7, NEDD1, RALY, NDUFA11, PDSS1, EDC3, MUC17, METTL9, CARD8, CNOT6L, CUL9, NKAP, OSBPL9, GLI3, SLC37A4, GPR155, RPRD1A, RPL19, CEP290, EHD2,
AP2S1, GLB1L, F5, RAB29, LCP1, MIGA2, MIR1238, ATG10, EIF2B4, SLC12A6, SMAD7, DUSP14, AHSA1, FAR1, LSM5, MIR3615, MBD1, KCNH1, PRICKLE1, PTPRS, IL17RB, ABRAXAS1, RBFOX3, FLACC1, MYPOP,
SLC25A36, MED27, JOSD1, ADGRF4, DHCR24, N4BP2L1, LOC100507557, BRAP, AHCYL1, RFTN1, AAA1, BNIP2, LOC100507373, LOC100130992, COL6A1, MIR4779, NEURL3, RHPN1-AS1, NBR1, PALMD, ATP6V1E1, SETD1A, CAPN2, INF2, PRKAA1,
GNG3, GLMP, RTL6, PEBP1, NXPH3, LSM4, MORF4L1, KLHL22, SIRT3, CITED1, EFNB1, ERV3-1, CWC25, MTHFD1, CKB, POLR2E, SCNN1G, RAB43, YWHAH-AS1, FCGR2B, LRRC26, RGS9BP, SERPINA6, CENPS-CORT, OLFM2,
RABGGTB, HYI, NUFIP2, PPIAL4G, RNF217, PLPP2, CHD8, LOC441666, CCDC7, CCDC110, MIR3648-1, CNN2, BCAS3, C11ORF48, PYCR2, FLAD1, BAHD1, BATF3, CHMP1A, JMJD7, SCYL2, CAP1, PPFIA1, BLM, LEFTY1,
METTL2B, NDUFA7, MCM8, IFT22, GATAD2A, B9D2, JMY, NCOR2, KLRC3, IL21R, NUB1, NUP205, LOC648691, SLC27A4, CXCL17, ASF1B, GDPD5, GUSBP15, DUSP23, HDAC2, MGA, PPP1CA, EBAG9, HMGXB3, LOC100240735,
ACCS, KAT6B, MTARC1, CCDC74B, PIK3IP1, MIR3179-1, IRS4, ENPP5, DUX4L8, MRTO4, CPE, DNAJC13, NCAPG, H2BC17, CDKN2D, RXFP4, SLC35B2, CCDC124, SNHG32, DR1, MIR27A, EIF5, GALR3, CBL, FN3KRP,
PLPPR2, PLAG1, CSNK1A1, ATOH1, GPX3, MIR4721, KATNB1, INHA, FER1L4, KCTD6, CD164, KARS1, ALG10, ASPHD1, MAP1S, CIDECP1, MIR3978, PPFIBP1, GYS1, PCBD1, CLASP2, NSUN6, PCMT1, DLL1, MSI2,
IFT88, CNOT8, POLDIP3, DIMT1, EFL1, SGPP1, PALD1, PARP1, DAPP1, SEMA6A, ARF4, SLC1A1, SAMD4A, PRRX1, RNU6ATAC, MAP3K12, MORC3, NHERF2, DUSP9, ITFG1, ANKRD35, DCAF6, CHST3, SMAD6, DMWD,
CDK2AP1, SLC40A1, FAT1, SEMA3E, HNRNPU, NIM1K, HGD, CACNA2D1, RNF114, ATG16L2, A2M, MZB1, MGC72080, CHRNA2, MLX, AATF, BAMBI, CCDC59, DDAH1, GOLGA6L6, PIGP, EPS8, ACTR3, DHRS4L1, CETN3,
JRKL, CDK1, SIRAL2, PFKFB4, CENPT, EFHD2, HMGB2, PAK1IP1, PTDSS2, INTS7, EDIL3, FAM186A, CTR9, KIFAP3, FOXD4L4, MGAT5, PAWR, ARL4A, RNASE4, PABPC3, CSTF3, KANSL3, PLAAT2, SLC39A11, GTF2F2,
HEY2, MTERF2, DGKK, RERE, FGFR3, CLDN7, KLK4, PRORSD1P, PTHLH, SLC4A2, JMJD7-PLA2G4B, ANKRD31, MGAT1, SERPINC1, AKAP1, MIR4422, CHN1, EBP, KRT7, LINC02693, FDX2, SAP130, MDFIC, NINJ1, EXOSC3,
ACAP2, AFP, INPP5K, SLC7A10, NKD1, SLC25A14, MTMR14, ITGA6, MKRN2, ABCF2, LOC286238, SERPIND1, METTL6, RSPH1, JMJD8, DNAAF4-CCPG1, CRLF3, IDH3B, AGPAT1, LRCH3, NDE1, RPL23AP82, NOMO3, H4C3, BAGE2,
DIP2A, OTULINL, S100A16, H1-5, AMBP, SHCBP1, LOC283731, PPP1R8, SLC12A9, FBXW10, MIR3654, RASD1, LAMB2, GPR87, ALG11, SLC16A10, PRR11, IAH1, HMGB1, CIAO2A, ACTRT3, HS3ST3B1, FAM151A, DNPEP, PPM1H,
HSD17B12, ORC4, DEK, IPO8, FAM120B, EFEMP1, SHKBP1, CTAGE7P, C3orf38, SDHA, CLOCK, IL2RB, FUT2, CHD4, GPT, MST1P2, MIR4258, CRIPT, AKR1A1, PTRHD1, RBMS3, ABI2, NOVA2, MIR4659A, CFAP52,
CEP15, PRKCB, LOC100126784, BSDC1, MAGEA6, LINC01548, LRRC3, PTBP2, CDAN1, PPM1D, ASPNAT, CHTF18, ABHD15, LOC257396, LOC100288778, NOP9, CFAP418, ANKRD16, UQCC6, RNPEP, EVI2A, PIWIL2, FARS2, RHOH, ANTKMT,
INHBE, GUCY1B1, PTMS, APOL1, REXO1, RANBP6, C7orf33, GANC, MICOS13, LINC03040, KANSL1L, HOXC8, SLC28A3, PINK1, BLZF1, PICALM, PPIH, MIR3687-1, SPOUT1, LOC100507156, OSER1, DCTN6, LAX1, SERBP1, MICAL2,
ATMIN, SEC61A1, ABCA7, SCAMP2, EPHA2, LOC100289361, PRIM2, AP4M1, MIR378D2, ENDOG, CAMTA2, MIR125B2, ENPP4, ABHD14B, MIOS, PLK2, IL27, DHPS, PALM3, CCT6A, KAZN, PRXL2A, GCNT2, CNST, DUSP5P1,
LOC400548, DNAJC27-AS1, RAB2B, LOC389765, KCTD3, CIRBP, APOA5, MIDN, LARP4, FOXD4L3, PDCD7, KNTC1, MTF2, BHLHE22, IFT46, SLX4, RNF181, ART5, MPHOSPH6, SEPTIN2, MDC1, DCAF16, GSTA7P, GTPBP10, BASP1-AS1,
PLD6, PATZ1, CASP2, RAB8A, RDH11, GLCCI1, ATP2A2, C1orf35, LRRC58, CAPSL, ELL, EIF3C, CTSC, RIGI, EIF2AK3, PSMD1, KNOP1, MIR4674, RSBN1L, POC5, FAM219B, FABP6, DCP1A, SLC25A1, SECISBP2,
METAP1D, PQBP1, AREL1, METTL17, MAGI3, ATP8B5P, CHURC1-FNTB, BLOC1S6, MIR4435-2, MYO10, C15orf61, LRWD1, BBS5, CREBBP, EIF3CL, LOC643770, NDUFB7, AIRIM, AIMP2, H3P6, RPL13AP5, MARS1, MIR4761, PPIEL, TMEM277P,
EP400P1, NOP14-AS1, DSP, ANGPTL8, KPNA4, ATOSB, RPL23A, PPA1, PIP4K2B, DLG4, CD63, MACROH2A1, ATP5F1E, KPNA5, HIRIP3, GP1BA, PPP1R3E, NFIC, MAP3K7, GTF2E2, BAIAP3, FAM177A1, DUSP10, EIF3I, H3-4,
AXIN1, KIF12, ACTR2, RCOR2, MBTPS1, POFUT3, CTXN1, PRAF2, HSPE1, ATM, LINC02870, RIT1, PURG, OAF, MAPKBP1, SLC2A11, CEP70, SLC7A6OS, GUSBP1, ALKBH4, GP1BB, PRDX2, RCOR3, CEBPZ, MTG1,
CCDC9, MIR3134, ATP1A1-AS1, SAT2, CEP120, HECTD1, NMI, ELP3, POP4, ITGAX, PMS2P4, POLR1C, SLC7A5P1, RFT1, BCL2L1, TENT4B, LPIN1, MIR3179-2, FBXO38, LTBP1, ASAP1, MSRB2, PHKG2, CDC42EP1, ASCC1,
CCL20, AGER, SLC9A5, ATP6V0A1, ACSL4, EN1, GSPT1, CDC25B, EPN2, SLC25A5-AS1, DOCK9, ESAM, ARHGAP30, PBX3, POLR2J4, ALDH1B1, AIDA, ATP5IF1, GDI2, GPR4, GGT5, NEURL4, C11orf68, CDV3, HES1,
COX14, LRRC14, CYP2B6, EDEM1, KBTBD8, MORN2, LRRC23, DNAJA3, PAM16, H2AC12, MAMDC2, ESF1, RAI1, RMST, HBM, KLHL4, SHLD1, COA8, GPR63, IRS2, NEAT1, KIF14, SCFD2, GUF1, CYP2S1,
OAZ1, PTGS2, HIF1A, RPS24, CCDC102A, DPEP2, ODAD3, MIR145, PBLD, EIF2B1, FAM221B, KIAA0040, HNRNPC, SLC25A28, PRR34, CASZ1, PFDN2, CIB1, ARL6IP5, MAP3K7CL, COG1, CAND1, ATP6V1G1, HOMER3, DOCK7,
ANGPTL6, MKRN1, IRX1, DNTTIP1, SH3GL3, PRDM12, LOC652276, PSMD11, NDUFS7, TMEM250, GDAP2, RALGPS2, IQCB1, NGLY1, SLC35B1, LOC100499194, CCDC71, RAP1B, KLC4, CADM2, PSAT1, PSMC6, RCN3, PVALEF, ESYT1,
IGFLR1, CHMP7, GAMT, EDN3, SEC14L5, PCED1A, FAM86C1P, CA14, SAFB2, LINC01559, DHRS13, HEATR6, NDUFA1, SGSH, RAB2A, MAP3K6, IZUMO1, CNPY3, PDE6A, CTC1, TENT5C, FAM199X, FRS2, MYC, SLC17A7,
NDUFA2, EPAS1, IFI35, NOD1, PTPN12, LAYN, DYM, SLC35H1, ATP5MC2, EHD4, SERPINI1, NME7, HOXD13, LOC728084, PLEC, ACAD10, RER1, IFT20, RBM12, MOCS1, ANXA3, HOGA1, COL6A4P1, PNMA2, PHB2,
SKIL, EVI5, IL2RG, DCUN1D5, RPS3A, NBL1, FAM76A, ARIH2, ASF1A, AGAP3, PCM1, MAML3, GPAA1, KRCC1, JUN, CROCC, PDCD11, RNF185, HNF1A-AS1, CLEC17A, PCGF5, KCTD12, FYCO1, NKX2-1, EEF1D,
C1orf56, EXOC1, NID1, EXTL1, MS4A7, CYP24A1, CHRAC1, HTR5A, HUWE1, DERL3, APTX, CRK, KLHL6, RPPH1, RBIS, PRKDC, ATP5MJ, SDF2, MTDH, SLC8B1, PKIA, NEFM, CNGB3, NCF2, ZNG1E,
LOC91450, CEMP1, LY75, EN2, SLC17A2, COX7C, ADGRG3, PIAS1, LOC100506178, SART3, SLC20A2, AMACR, L3MBTL2, GLTP, CARMIL1, EXO1, C6orf52, RNF31, NANOS1, CYB5A, RBM22, PRKCD, RC3H2, MMUT, SMARCA2,
IFNAR2, PARP6, ARPC3, INCA1, PPIA, GTF2H2, CIAO3, SMAD5, ENO1-AS1, IQGAP2, POMZP3, RASEF, ADRA1B, ORC2, MIR3622B, RPN2, BCL9L, MIR548Z, GNAI1, B4GALT4, DDX59, ME3, MBD3, NECTIN3, CRY2,
LMLN, PPRC1, NRG4, PREX1, EPHX3, GATC, MAEA, MAK, PLA2G6, SIK2, MYH14, LRIG1, MIR4729, ETV4, KDM5B, MIR760, COG4, FOXN4, H2AZ1, TMEM121B, OCLN, HP1BP3, HMOX2, CCNJ, CYP39A1,
NXT2, FAM53A, OSMR, PLD1, LMNB2, CCNC, SH2D2A, GNB2, FZD7, DDX11L2, RIMBP3C, LAMC2, KANK4, LOC643387, HOOK1, E2F5, IP6K1, CHMP2A, MAFG, C16orf46, SLC16A5, MMAB, CSTB, CDH17, LBX2,
NR4A2, PTBP1, AAGAB, PSMD4, RABEP1, QTRT2, CHMP6, PODXL, RBM25, PUSL1, PUS1, SLC10A2, RPP30, GSE1, RMI1, SLC7A11, PRPF40B, LOC399815, A1BG, GGPS1, CLPTM1L, COX7A2, SCNM1, NSUN5P2, MALAT1,
LYPD1, AMOTL1, CHAC2, MIR125A, MYCBP, PCGF3, RALGDS, BTBD17, DNAH12, VPS26C, PLPP3, HYAL2, ANXA9, FCF1, DNAAF3, CBX4, LZIC, LPIN2, FEM1A, SIX6, CREB3L4, SLC19A1, REL, DIPK2A, ABCA12,
GTF2H3, DOP1B, PSORS1C2, CYSRT1, GOSR2, BATF2, EIF3L, OBSL1, NFATC4, CYB561D1, PCOLCE2, DHDH, MRPL44, PRODH2, CENPA, BLK, PAPSS2, MYH7B, DNAH6, FBXL20, GOLGA8EP, POMT1, CACNA1G, BABAM2, SLC9A2,
SLC26A6, H3-3B, SLC25A24, NEBL, CXCL8, ELP6, RFC4, IL15, RUSF1, ISL2, RLN2, NAP1L2, PTPN6, KLHL12, EIF3D, CD300LB, PCIF1, KRTCAP2, NOL7, CD19, SLAIN2, AP1B1, NUP88, NIPSNAP3B, YJU2B,
ORC6, DNLZ, CLSTN1, CD2BP2, ANKRD36, DNAJC9-AS1, PABIR1, MPG, FAM8A1, SECISBP2L, FRMD6-AS1, ME1, NPM3, COPA, HAGH, HAUS1, MIR301B, FKRP, LRRC41, CIAO1, CCNO, CCDC77, ETFA, HOMER1, MIR3180-2,
SMARCB1, LRRC52, MED9, ARHGEF10L, CASP10, HYPK, MAPDA, KTN1-AS1, RFC3, MEST, KHDC4, SERF2, MCPH1, HADH, NATD1, ASPH, MDP1, RMND5A, CYTH2, C1orf174, LOC646938, ITGB1, ACTL6B, CFAP184, CSRP2,
CLEC18B, PRR20B, LGALS8, GMDS, HNMT, MIR2682, CFP, CSNK2A3, ARFGAP1, GBA1LP, CYTH1, CNOT4, CIART, ANKRD20A9P, LINC01011, CBR4, COX18, CDNF, CLPTM1, IDUA, SLC22A20P, COX5A, DHFR, CASP3, CFAP74,
NR0B2, HMG20A, NPM2, AGAP2, LOC100506585, OGFOD3, AP1M1, ANKRD22, RNF123, FAS-AS1, SCAND1, HSH2D, GABRA5, DIP2C-AS1, SHF, KIF20A, CALD1, AURKB, FRMD8, RELCH, ELP5, SLC13A2, CCAR1, LOC100130691, COQ4,
CDCA3, FAAP100, DYNLRB2, AMZ2, FOXJ1, R3HDML, IWS1, COQ9, CGNL1, PRSS22, MARS2, CFAP410, MORN4, CHKB-CPT1B, CLASP1, LOC285626, PIGC, B3GNT2, FAM3C, ELOF1, CCT6A2P, NEUROG2, LOC145837, C12orf43, MTNAP1,
MARCKSL1, GLRX, DCTN1, PPP1R14B, HAT1, ERCC4, CCDC14, MGST3, ANKZF1, CNTN1, GM2A, LOC100129361, DHRS2, NANOG, BDNF, LOC647323, BCL6B, RP9P, PAFAH1B3, CCDC15, B3GALT1, KIF5C, NCBP3, PPARA, DSCC1,
GLG1, C12orf75, HSDL2, RNF125, NUP62CL, BAD, NFE2, RUVBL2, NOP10, CPN1, AARS2, DISP2, CTCF, C19orf81, EIF5B, NIF3L1, FSTL3, FBXL7, NARS2, DIS3, KIFC3, EIF4A1, AGGF1, PBX4, PDXDC2P-NPIPB14P,
OR4F3, C14orf119, SLC38A7, ACHE, NPAS2, ATF4, CDKL3, LIN28A, FARP2, PPP1R7, PSMD9, ALDH3A1, EMX1, ARHGEF35, FANCL, FZD5, AKAP19, NOL8, MANSC1, BSX, CBFA2T2, PPP4C, RBM26, GOLGA6L9, REEP4,
SFI1, CLSTN3, CDKN2B, OCEL1, MIR3199-1, CFAP53, CADM1, CYB561D2, GPATCH11, GSC, CCDC144CP, FAM219A, MFSD2A, MLLT3, HMGN1, PBDC1, BRMS1L, HINT1, MYO1A, COL5A1, LYL1, EFCAB13, DGCR2, ISCA1, MRPL55,
ERMN, MTARC2, EPHA10, DDX11L9, ITGB3BP, ARCN1, RBM47, CHMP3, ATG9A, METTL23, FAM13B, CYB5R5, PFKL, PPAN, NR2C1, FNDC8, RPRD1B, CRELD1, NARF, PAK2, POU5F1P4, CARD16, FASTKD3, RAB26, HDAC11,
FN1, MYRF-AS1, NDUFA9, GPR65, CEP250, DPP4, SLC35C1, CBLC, MTHFSD, MRPL23-AS1, NUP160, SFMBT2, C4orf33, DLL4, CCDC66, ACSS1, RALA, MIS12, AAR2, AACS, DAP, FKBP1A-SDCBP2, DMAP1, CSDE1, SMARCC1,
MCM2, GPR137, LOC613038, PCNA-AS1, RIC8A, PRR12, PLAA, MS4A12, SMCHD1, BPHL, APC2, LAMTOR5, OXCT2, IFT25, CPNE7, MLST8, EPSTI1, MARCHF9, NRXN1, NKX2-6, CD46, AFMID, SCRN3, OR2A14, FANCF,
FCGRT, DDX39B, FAM138A, PSME2, PRUNE1, GET4, ACACA, ETS2, LIMCH1, LRRC8A, RPL11, FOXRED1, OR2T27, OS9, FBXW10B, CCDC90B, BTBD19, DAG1, MERTK, GPATCH1, ASB3, CCDC38, DDX24, C1orf74, MPDU1,
ANKMY1, RPS26P11, CGN, F8A2, C2orf42, DHX33, SLC71A2, GH1, C19orf44, LNPEP, SLC45A4, ABCG1, ARHGAP19, CCDC50, CPB2, MYLK-AS1, RCCD1, GARRE1, CYB5D1, NCAM1, PPP1CB, PTPRU, CDH15, DENND2C, RNPC3,
ASPSCR1, MIR658, LOC100130987, EXOC2, OTUD7B, DLST, AMN, CPT2, LBH, ECPAS, ANKRD10, ARSF, CHMP1B, MIR3944, CREB1, LCMT1, CHMP2B, SERINC3, APOC4-APOC2, CRIP2, AKR1B15, FPGT-TNNI3K, MBD4, FSD2, FOXP4,
RPL39L, CSNK2A1, DCTN3, FAAH, GRB2, PLA2G3, H3C11, CLNS1A, MIR3650, NEK1, HDAC7, EI24, GFER, PNO1, LOC153684, TENT2, RSPO3, HGH1, RAB11B, BCL2A1, FBXO40, KHSRP, SENP1, DCAF4, RB1,
GOLGA1, MIR542, RAP2C, FILIP1L, INKA2, MT1F, MRPL52, LOC440300, PFKM, PLCG2, LTBP4, HDAC4, RAC1, LETMD1, OXA1L, ARPC1A, SCARB2, MAOB, ATXN1, CYB5R2, CLCN6, LOC100130238, ABCF3, PER3, MEIOC
